Structure: parietal epithelium of capillary loop renal corpuscle
Species: Mus musculus
Database: Alliance of Genome Resources curated wild-type expression
Identifier: EMAPA:27774
Parent terms: is a metanephros parietal epithelium; part of capillary loop renal corpuscle
Aspect: anatomical structure

Genes expressed here (24):
- Osr2 (odd-skipped related 2): (TS23, RNA in situ)
- Prodh2 (proline dehydrogenase (oxidase) 2): (TS26, RNA in situ)
- Col18a1 (collagen, type XVIII, alpha 1): (TS23, RNA in situ)
- Sncaip (synuclein, alpha interacting protein (synphilin)): (TS23, RNA in situ)
- Wt1 (WT1 transcription factor): (TS23, immunohistochemistry); (TS23, immunohistochemistry) PMID:18618131; 2 more
- Elavl1 (ELAV like RNA binding protein 1): (TS23, RNA in situ)
- Nphs2 (nephrosis 2, podocin): (TS26, RNA in situ)
- Ano1 (anoctamin 1, calcium activated chloride channel): (TS23, RNA in situ)
- Slit2 (slit guidance ligand 2): (TS26, RNA in situ)
- Cdkn1c (cyclin dependent kinase inhibitor 1C): (TS26, RNA in situ)
- Tsc22d1 (TSC22 domain family, member 1): (TS26, RNA in situ)
- Vcan (versican): (TS23, RNA in situ)
- Sparc (secreted acidic cysteine rich glycoprotein): (TS23, RNA in situ)
- Baz2a (bromodomain adjacent to zinc finger domain, 2A): (TS23, RNA in situ)
- Cyp1b1 (cytochrome P450, family 1, subfamily b, polypeptide 1): (TS23, RNA in situ)
- Adamts1 (ADAM metallopeptidase with thrombospondin type 1 motif 1): (TS26, RNA in situ)
- Tes (testin LIM domain protein): (TS23, RNA in situ)
- Magi2 (membrane associated guanylate kinase, WW and PDZ domain containing 2): (TS23, RNA in situ)
- Pax8 (paired box 8): (TS23, RNA in situ)
- Ccdc198 (coiled-coil domain containing 198): (TS26, RNA in situ)
- Adamts5 (ADAM metallopeptidase with thrombospondin type 1 motif 5): (TS23, RNA in situ)
- Cldn1 (claudin 1): (TS26, RNA in situ)
- Eya4 (EYA transcriptional coactivator and phosphatase 4): (TS23, RNA in situ)
- Sema5a (sema domain, seven thrombospondin repeats (type 1 and type 1-like), transmembrane domain (TM) and short cytoplasmic domain, (semaphorin) 5A): (TS23, RNA in situ)
